Negative Regulation of Lipopolysaccharide-Mediated Signaling Pathway (GO:0031665)
Homo sapiens, Enrichr library GO Biological Process 2026

Set type: genes annotated to a Gene Ontology biological process
Resource: http://www.geneontology.org/

Genes (15):
- IL37 (interleukin 37)
- CARD8 (caspase recruitment domain family member 8)
- PTPN6 (protein tyrosine phosphatase non-receptor type 6)
- LTF (lactotransferrin)
- CACTIN (cactin, spliceosome C complex subunit)
- SIGIRR (single Ig and TIR domain containing)
- LILRA2 (leukocyte immunoglobulin like receptor A2)
- DEFB118 (defensin beta 118)
- SMAD3 (SMAD family member 3)
- LACRT (lacritin)
- TRIB1 (tribbles pseudokinase 1)
- SIRPA (signal regulatory protein alpha)
- CARD16 (caspase recruitment domain family member 16)
- NFKBIL1 (NFKB inhibitor like 1)
- DEFB114 (defensin beta 114)
